Gene list: cytoskeletal part (part 2 of 2)
Species: Homo sapiens
Database: Harmonizome dataset COMPARTMENTS Text-mining Protein Localization Evidence Scores
Description: Any constituent part of the cytoskeleton, a cellular scaffolding or skeleton that maintains cell shape, enables some cell motion (using structures such as flagella and cilia), and plays important roles in both intra-cellular transport (e.g. the movement of vesicles and organelles) and cellular division. Includes constituent parts of intermediate filaments, microfilaments, microtubules, and the microtrabecular lattice. (Gene Ontology, GO_0044430)
Set type: cellular component
Association: protein-cellular component associations from automated text-mining of biomedical literature
Measurement: association by text-mining

Genes, continued:
DCT, CASP7, RHOF, KLHL13, MAP3K11, NCK1, MGMT, NEU2, PDIA6, ITGAX, NEUROG3, SRY, MELK, EIF3A, CD22, PTPRU, PLEKHA2, KIF24, NUDCD3, LRPPRC, CCL4, MDH1, ADAM12, DNAAF1, LIM2,
SOX17, KLHL9, RAB25, SYCN, EGR2, RAVER1, EFNA1, FBXL7, ANGPT2, HAND1, MCRIP2, TRAF3, NOX4, ATP2A1, SIX2, PCLAF, HCN4, AGO2, SCN3A, PTGS1, STX3, AZGP1, TRIM36, PADI4, HMX2,
MID2, NME1, ARHGAP5, KIF13A, CYP1A1, PPP1R12C, TRPV2, GDI1, STARD9, ATN1, MME, GSTM3, BANF1, APC2, SELENON, PPM1G, DDC, CNKSR2, MAP1LC3B, FBL, AMOTL1, F2RL1, RILPL2, MEFV, MAP3K10,
KLHL22, MTSS1, CCDC40, SPATA13, RCC1, CRMP1, SLC10A1, LAT, TKT, TRPC3, HDAC8, FGR, CHRM3, CREB3L2, RBP1, DAPP1, SNAPIN, PDLIM1, KRT80, VLDLR, HLA-G, EDN2, AMPD2, MID1, GIT2,
PLAG1, KIAA0586, TEKT1, HSF4, CDO1, CD82, PRLR, TARP, RGMA, CEP43, SSH3, RARB, CCL20, NAV2, DYNLT2, ENTPD5, BCL6, JAKMIP1, EML3, HDGF, CEP89, MISP, CEP72, AMT, ODAD1,
CEP83, IFT74, MZT2A, MZT2B, NUBP1, ODAD2, KIAA0753, CCDC14, FBF1, DEUP1, FAM161B, SACK1D, ARHGEF10, ZMYND10, CEP295, CCDC62, TTLL9, PARD6G, PPP4R1, CEP162, CCDC13, MIA2, INSC, YPEL5, NME7,
NUP107, SPATC1, MCRS1, NEK11, TROAP, DNAAF2, WDR19, SPAG8, RUVBL1, EVI5, TUBA3C, TUBA3D, CCNF, GSDME, KDELR1, DRC2, DNAH1, DNAAF5, DNAAF4, DNAL1, LEFTY1, DNAAF19, CCDC78, CFAP161, TCP10L3,
TCP10L2, LZTS2, CCDC59, STK31, NUDCD2, OSTC, DAW1, TEKT4, RPGRIP1, RTTN, MEIG1, MNS1, TEX14, LEFTY2, RAB11FIP5, GOLGA4, RIC8A, DNAH7, SFTPA2, TCFL5, PSORS1C2, PHF12, SPICE1, CDC7, DCTN6,
DCTN5, TSSK2, SSTR3, BOLL, CEP76, BBS5, CENPW, TSKS, ZNF207, ABLIM3, SHCBP1, CENPQ, NRAP, FBXW5, ARHGEF5, MORN1, PPP3R1, LRRC45, GOLGA7, USP33, C16orf82, CEP350, HAUS2, IFT56, TRMT1,
NUP62, KYNU, C10orf90, CNOT12, GAS2L2, RBM8A, GAS2L1, FAM110A, FAM110B, RABGAP1, EXOC1, GORASP2, KNCN, FABP9, TPGS1, SPTBN5, TOX, TEKT3, DLGAP4, AGBL4, NAT14, ERCC2, KCTD17, SFTPD, YIF1B,
AUNIP, MOB1B, CIAO1, NPHP3, MMS19, SECISBP2L, NAT2, RHPN1, HIKESHI, OLA1, FCHSD1, USP44, ACMSD, ERC1, SPEF1, CIAO2B, HOXB5, WDR35, SF3A2, SPO11, CAMKK2, BICDL1, HERC2, CDC34, DYNLT4,
MAP3K4, PRICKLE1, GLOD4, SYNE2, GAK, TMEM237, DNAL4, CCNB1IP1, KIF21B, NSL1, DHX40, FCHSD2, CHEK2, ANO5, KCNA10, SCYL1, DNAI7, ELAC1, CCDC69, SIK2, RMND5A, POLL, ELAC2, GOLGB1, RILPL1,
STK40, PIP4K2C, KIN, ARAP3, CD248, UBR7, ARL2BP, TXNDC17, NME5, CDC42EP2, SIVA1, SORBS1, BOD1, TTLL12, IFT25, SPATA4, CEP41, CDC37, POLB, USP4, FMR1NB, KIF4B, STOML3, IFT80, TTC8,
SPEF2, FAM110C, SRPX2, ARHGEF25, XRCC2, CBY1, TCF15, AHCTF1, NT5C, SAXO6, FERMT2, TSSK6, PKHD1, TBCEL, NEK4, E2F5, ABLIM1, FGD5, DIXDC1, DRC7, BORA, CCDC8, SMURF1, PLAAT4, MAPK6,
SPAG1, MAGOHB, NPTXR, SAC3D1, ARHGAP31, SNX6, PPID, C6orf15, MAD2L2, RFX3, WRAP73, BBS7, ENTREP3, S100A13, BRSK1, CDC23, ARHGAP9, PDE4D, ZBTB20, RCN1, RANBP9, GMIP, CDCA4, RCC2, ABLIM2,
ARHGAP28, SUFU, TMEM33, RAI14, MKLN1, C1D, PLAGL2, AMN1, THUMPD1, PLEK2, CAMKK1, DIDO1, HTR2B, TRIM58, KIF25, PBK, FXYD1, IKZF3, ARHGAP29, PAPPA, SLC4A3, FHOD3, OIT3, SSPN, NUP188,
KANK4, PCDHB3, CCDC141, PTS, ARPC4, ARG2, SLC25A5, CD302, VPS11, ARL14, PRRX2, HAAO, ZMYND8, LPAR1, TMSB15A, TRAK1, KANK3, MC2R, EXOC2, VDAC3, ARHGAP17, PPARGC1B, VPREB1, TMIGD2, GMNN,
MPPE1, CTTNBP2, FAH, PLXNB1, CRYM, DCDC1, ASPRV1, ARHGDIG, ARHGAP30, DSCAM, GPC2, MAGOH, SYTL3, CDC42BPA, HSPA6, NTRK1, KLHDC8B, DYNLRB2, EGLN1, CRIP2, PCDHGA10, ALKBH4, WWC2, GOPC, CCT4,
ALS2, GPR52, PPFIBP1, TRIM69, CDK18, SLC5A8, ADIG, CPAMD8, OCSTAMP, FBXO11, HS3ST1, SNX4, ITGB1BP1, CCNY, NBL1, PKD2L1, ARHGAP11A, PRICKLE4, SLAIN2, ADGRL4, STRA13, YPEL1, MCF2L, CGNL1, CDC42EP3,
TNNC1, NUDT16L1, ARAP2, RAD51C, CHCHD2, PCDHA1, SOCS4, CKAP2L, ARHGEF17, HSPA2, GSTZ1, TESK2, SNAPC2, SESTD1, APLP2, FANCA, CRIP1, E2F3, FBLN7, IFT27, IK, SLC16A11, DVL3, LPAR4, ADGRF5,
SACS, PPM1E, AFAP1, RP2, ADAMTS8, RHAG, COPB2, WAPL, SMURF2, CTTNBP2NL, OBSL1, UCHL3, CYLC1, PFDN6, CDC6, CCT3, ARHGAP6, PAGE4, PROP1, LRBA, KISS1R, CCT6A, GPHA2, DYNLRB1, GHRL,
GFER, ANAPC4, SLAIN1, ARHGEF10L, SAMD9, SHROOM4, CUL7, CCT2, SNX5, SPEM1, ARL6, AKR1A1, ANAPC2, C1QTNF3, RTN1, ACTR1B, DEPDC1, KNTC1, CAPN6, HSPB7, DOCK8, FUT3, RASSF8, MLLT1, CHMP4C,
EPB41L3, CDK5R1, TTLL8, TTLL4, CCT7, RCAN3, LAMTOR5, YIPF5, KLHL18, ZNF385A, RASSF9, PI15, PLEKHG3, UXT, VBP1, DYRK1B, PGK2, KIF20B, XPC, NUP37, HOOK3, ABI3BP, MIR4315-2, MIR4315-1, PKP4,
KLK12, RP1, CT55, TRO, ZNF251, ARL8A, PDXP, GPR4, FNDC3B, KMO, DIRAS3, ENHO, KCNC1, NCOA2, FAM131C, TSNAXIP1, SLF1, ERMN, CDT1, AFAP1L1, IFT57, CENPN, RRAD, H1-8, RAB27B,
EML2, PHLDB2, CNOT1, CCDC124, RHOA, FDFT1, AHCY, PRKDC, NSUN2, HAL, ZNF333, HAUS1, AMPD3, ATP8A1, MTMR2, CROCC, DSN1, CORO2A, KLHL21, IFT43, CYP1B1, PFN3, CC2D2B, TADA3, CIP2A,
SAMD9L, FRMPD2, MAPK15, KRT23, HFM1, SECTM1, LRRC39, DYNC2I1, PAM, PRR15, CC2D1A, HECTD1, BBS1, PKNOX1, ELL, KANK2, PARVB, SLA2, LCN8, RHBG, RAB43, CHL1, CUL9, RHPN2, ZAR1,
TNXA, TNXB, POU3F4, SUB1, LRRC38, BEND3, HSPB9, RING1, ITGB5, FRMD6, RHOJ, PKN3, ARHGAP15, ING3, LST1, CPNE1, C2CD4A, RAB11FIP1, C1QTNF5, ROR1, SNX9, KAZN, SNX1, QPRT, TBL1XR1,
EPAS1, RIMBP3, PKD1L1, ANKRD6, FGF18, OPHN1, GPR45, CCNO, CAPZA3, PRKAG1, HOXB7, GABBR1, PLCH2, KCNQ4, OPN4, NMUR2, ARR3, DAD1, DNAH10, C2CD4B, HTR6, ANKLE1, DPY19L3, MLLT11, TFG,
PIGN, HCN3, RSPH6A, PNPLA6, DRC9, PNPO, TNN, GTPBP4, AOAH, GEN1, GMFG, SHB, CORO7, PDE4B, GSK3A, TNS2, JADE1, LGALS8, DNAJB13, GZMH, RPTN, SELENOI, FAT2, PHACTR1, HS3ST5,
THOC7, PSMC3, DPF2, FGGY, DNMBP, NEK10, BCAM, ARID4B, PNN, ERG, YEATS4, HNRNPCL1, HCN1, BARX2, WBP2NL, RANBP17, RAB28, ETV5, DSE, GCSAM, SORBS3, PDCD10, AIDA, CAPN5, PARVG,
ZP2, SP3, FRMD7, HECTD3, IL31RA, MVK, ZBTB18, CYCS, TTC29, MAD2L1BP, SPA17, LARS1, FHIP1B, CYLC2, AVIL, RAB3IP, FRMD4A, MIR215, RHOBTB1, ITPRID2, ASAP3, NAT10, ANXA8, INPPL1, NRDC,
STK24, ATP5F1D, VAMP8, AMBRA1, DDI1, SEH1L, SPRR1B, B4GALT5, INTU, PFDN5, CIMAP1A, HPGDS, ICAM4, KYAT1, COL26A1, HTRA1, GSPT1, HDHD5, MYO1G, LGALS2, KRT37, PTPRE, ITPKB, RFLNB, HOXA4,
PYHIN1, CFI, DDX1, CTDSPL, RASGEF1B, CDK5RAP1, MPP2, EPM2AIP1, IL18, PARP3, ARHGAP44, ENTR1, FADS1, CDH16, PLAA, IFT22, CAVIN4, LPXN, HES1, DPM1, PAX9, COLEC12, EML5, GLDN, DLX1,
CDH22, SH3BP5, PLXNA2, TRAPPC3, FCGR2A, CNTNAP1, TRIM11, EPS8L2, BNC1, TBC1D32, REXO4, KMT2E, HBE1, KCNA2, IL2RG, P4HTM, LDHD, CNGB1, SNRNP40, FKBPL, MAGEA4, NRN1, ANXA11, RAB6C, ASAP1,
PKP3, TLNRD1, CORO2B, TBXAS1, PRKAR2A, GLRX3, NUP98, SMC4, CSAD, NMT1, XCL2, FRMD3, CLK2, PCDH19, CCDC50, CDC42SE1, INPP5D, LRWD1, ABCA4, LIN52, MAP10, DNASE2, ZBTB33, QRSL1, EPS8L3,
SPNS1, RNF146, BMP3, SIX6, CEP170B, FJX1, ANKRD26, RAB23, HOXB8, FRG1, FBXL5, TDO2, RAB11B, CCDC110, VPS13A, RCAN2, TEAD1, STK33, ZNF33B, CRIP3, SCN1A, PRKACG, CDK14, AKAP4, PDCL2,
HUNK, UNC119, CDC42SE2, NDUFA12, TPP2, TGM5, KLF17, SPATA16, GTF2IRD2, KRTAP1-5, PSMD8, CLUH, XRCC6, UBE3A, KRTAP2-3, KRTAP2-1, TTLL10, AIPL1, MIRLET7D, BIN3, THAP3, SMYD1, SUPT16H, PSMA7, CNTFR,
CFH, CCHCR1, FOXF1, IFT140, CDK2AP2, ARX, MLF1, NAV1, RARRES1, EFNA4, ATP2B2, ATE1, C1QB, NT5C1A, KLHL20, ARVCF, AKAP3, IL13, PIBF1, EPB41L4A, MAEL, TRIM16, MDN1, MKRN1, RRAS,
GAS7, NKTR, USE1, VPS29, ZC3H12D, TECPR1, UVRAG, IL33R, COPS3, DUSP23, TTC21B, GPM6B, CTU2, PTGR2, TRIM9, GORAB, NUP133, UBE2I, E2F4, DPY19L2, CHAMP1, CCNB3, FCHO1, MRPL49, STAB2,
TSG101, PLXNB3, CYFIP1, LPAR5, EFNB3, ANAPC13, XK, KLF8, GUCA1A, ALX4, NAPSA, SCD5, JMJD6, MTDH, TRIP12, ATP6V1C1, NAV3, DUS2, PSKH1, PAX1, MPLKIP, NAA25, OCRL, PRPS1L1, AMER2,
IGLC3, TELO2, CPA6, SEMA6A, ARF4, GIMAP2, SLC8A3, TRIM50, TSNAX, DGCR6L, DDB2, QTRT1, CRYGD, LHX1, LSM7, FOXA1, TOPBP1, CA12, FGD6, PCID2, PTBP1, ERAS, PNKD, MIR130B, CSPG4,
SYNJ2, EIF2S1, ADGRG3, RPS6KB2, CNTN5, SRCIN1, FRMPD4, RNMT, IGLV2-14, GDAP1, AFAP1L2, FRS2, LAX1, PDE6B, TRPC5, LZTFL1, TFPI2, FANCC, VAMP4, SLC71A1, FGF23, PURB, FBP1, KBTBD13, PPP1R42,
OSMR, FBXL2, CYTH1, HMX1, HOXA2, CCNG2, MAN1B1, MAPK4, PDCD1, DCAF12, SEMA5A, NXN, CARS2, CLGN, APOBEC2, KRT38, TMEM53, MASTL, RASSF3, SLC25A22, CUL4A, CCNE1, UBXN11, OAF, BMAL2,
RAB34, ARL4A, GFRA2, DENND5A, ASPA, CLMN, TCTN2, SLC2A3, USP47, FTO, RARG, FOXQ1, NSMCE2, LCMT1, GDF3, RBKS, OGN, TOP2A, RBBP4, UBE3C, ATP5PB, PARD6B, USO1, OSM, PAICS,
UCHL1, COX7B, MAGED2, PROCR, REEP5, ZFYVE1, SCNN1D, SLC25A26, CDC42EP4, FLAD1, STK10, KCNK4, PAPLN, KCNQ5, CAPN10, MGAT4C, KISS1, CSNK2A2, CYP27B1, SIX3, SKP2, EXOC3, GPR84, POLE2, PRM1,
OSBP2, TMEM245, MUCL1, CGGBP1, FARP2, OTX1, PSTPIP2, ENG, SUN5, BRAP, RAD52, STUB1, ANAPC5, ASTN1, KCNK10, HYLS1, CXADR, BMX, CYBRD1, FOXD3, VPS52, ACVR2B, STC1, NR2E3, ZFP36L2,
MOBP, WNT2B, UBXN6, RTCB, EXPH5, PLEKHG4, TRIP13, TRAPPC8, KCNJ16, SLC4A10, REXO2, MST1, MSX1, HBB, TSPAN2, BASP1, CADM4, NEURL2, LEMD3, UBQLN1, OCM, INPP5K, CDK16, CRB3, DEGS1,
ZFTRAF1, SOCS7, CCNA1, BET1, CRLF1, CLCN7, GDI2, YWHAH, GPM6A, LXN, PRRC2A, TAC3, MEGF6, PSMD4, RAB3A, FERMT3, TNPO1, FFAR4, ADORA1, NONO, YWHAG, GMEB1, ATG3, PTGER1, OLFM1,
RAP2C, AAK1, MLLT6, FBXL19, NECTIN3, PRDM9, RGS4, PRPS1, ANAPC16, SLC39A2, ATP5PD, RBMY1F, DDX4, SLC12A7, GDF1, PLEKHB1, RHOBTB2, NTRK2, GTF2IRD1, TBL1X, ZMPSTE24, SACK1H, VAPA, SIM1, SLC4A9,
ZFC3H1, DDX53, FIP1L1, CDCA5, TSGA10, PSIP1, CPSF4, USP13, DDB1, NOL3, NEDD4L, OVGP1, EIF3K, PTPN13, ITSN1, CRYZ, CAPN15, SLC26A8, PRKACA, ALDH1A2, CAPRIN1, GJB4, SENP1, HPCAL1, PQBP1,
PARP2, DAP3, RGPD1, KCNK2, PINX1, RBMY1J, IL20RA, CLIP3, SSH2, MLLT3, PSMB1, ITIH3, SRI, GJB5, RABEP1, TMCC2, HES3, LEO1, CARD6, IFT122, EFHD1, KHDRBS1, TIPARP, EFNA3, IGLV2-8,
ARHGEF4, RSPH9, DCSTAMP, ANAPC11, GLE1, ADAMTS1, CLPTM1L, USP15, MYO16, COMMD1, CBARP, NLN, TBL1Y, CHMP4B, LMOD2, ARL5B, SLC39A4, RBBP7, TRIM60, RCHY1, PREB, PSMC4, CELA1, ITM2B, APOL1,
ORC6, ALX1, CPE, RAD23A, USP5, FGF13, NET1, MS4A3, USP19, MGAT5, LNPEP, PDCL, LPAR3, STX8, TCIRG1, B4GALNT1, NUP153, CD247, AKAP8, AFG2A, SPRR2B, DNASE1L3, SPRED1, CUX1, OTOF,
MEN1, IL31, ATP6V0D2, ASB2, ACD, MS4A2, SOAT2, CHMP4A, PLEKHH2, CDC40, IPCEF1, ELP3, TLE6, SBDS, MORN4, GP2, ABAT, CAPN7, LRSAM1, NEO1, SYNJ1, ZRANB2, KHSRP, IRAG1, PGRMC2,
OXSR1, CDR1, OSBPL3, KRT36, MITD1, PHOX2A, STK17B, CNMD, ANP32A, ADCY9, CD177, SULT1A1, CHPF, PPP1R3A, KATNAL1, BIRC7, TCAP, HAGH, CPA4, PLSCR1, MIR31, CLEC9A, DPYS, SLC25A12, OSBPL10,
EOMES, CYB5R3, LMOD1, DLX2, TTC9, OTP, PERP, POLR3B, SLC35E2B, SHCBP1L, AMER1, SNX15, TACR2, ACTR8, WDR44, ARHGAP26, SMC1A, KLF5, EHBP1, WNT5B, ATOH1, TMEFF2, PDIA4, SEC63, AFF1,
FEN1, POF1B, PTPN9, CHRM2, GRWD1, B3GAT2, SLC46A1, KIRREL3, NCR3, PIK3CB, PBXIP1, RAB2A, SUMO3, PANX2, PDHA1, ST6GAL1, DCAF8, STAC, KCNJ12, BIN2, PEA15, MAP6D1, NRTN, SIK1, DENND1C,
UNC13A, VPS41, SNRPD1, PRKCA, UBA52, IL15, ATOX1, VTA1, SRRM2, ABHD17A, TRGJP2, ABHD17AP1, DAZL, VAMP1, DDR1, VPS4B, PAK5, SUMO2, NELFB, FTMT, FHL2, SLC25A19, ITCH, RAPGEF2, RAD23B,
UBIAD1, MFSD1, PRR16, SMN2, RCSD1, SLC25A3, ITGA8, GRM4, RASGRF1, POLG2, TFEC, ASCC3, CT47A9, UBE2V2, ADAM19, KBTBD8, UBA2, TRPV5, APEH, AGPS, LAT2, GPSM3, USP39, PLEKHM2, RBBP5,
TRAPPC9, GON4L, BIN1, BMP15, RPS20, FFAR2, DBF4, GPR119, RYR2, FBLN1, DDX52, IMPA1, MRPL21, ARHGAP22, CELA3B, OAZ3, RXRG, MMP25, SH2D5, HSPA12A, WIF1, ARHGEF6, SH3GL2, ADAM2, TXNRD2,
GDF11, IRAK1, ACIN1, GMDS, MAF1, SLC17A8, NEK3, PHACTR4, BCAP31, LANCL1, EPC2, ATIC, KRT40, KRTAP9-2, MYL7, FGD1, MAN2A1, PASK, SENP3, FLVCR2, UBE2D2, SPINK5, GRXCR1, HSF1, COCH,
GFRA1, RMDN3, USF2, KRTAP1-4, KRT6C, EXOSC8, CSE1L, CFAP20, STAMBP, SNW1, PDCD5, CHST3, BFSP1, RIPOR2, NPY1R, EIF2AK4, POU4F3, GCM2, GARS1, RPS6KA1, GAB1, NECAB1, STK39, IRX1, TNS3,
AMER3, FXYD3, SYTL4, SREBF1, LGALS7B, SLC4A2, CHN1, FNBP4, KLHL42, TTLL11, ETF1, RABGAP1L, TRIM72, CCSER2, SHD, CCL26, SP6, SBF2, SLC5A1, SPSB1, CEACAM5, FOXA2, EFNB2, CXCL6, GRK2,
RASGRP2, MYO15B, EXT2, RUNDC3A, GNG12, LRG1, EEF1D, DPPA2, CAVIN1, PRKCD, FKBP15, KRTAP24-1, DOT1L, SNF8, ABR, RPL8, STAU2, IRF6, SLC16A12, KLK6, RAD50, IP6K3, XPO6, PIK3CG, DHX8,
PACSIN2, USP7, LANCL2, IPO7, TSRM, ETNPPL, UHMK1, ZFYVE26, PIN4, ADNP2, ZNF133, CCT8L1P, USP54, CCT8L2, BRMS1, TBC1D8, ZNF607, MIR100, TM4SF1, MIA, KIR2DL4, GOSR2, ILF3, MARCHF10, SASH1,
SAPCD2, CXCL5, COL4A5, BRMS1L, CTSH, TMPRSS11D, VPS33A, FKBP5, MCAT, NRBP2, IGHV3-21, SH3RF1, PPP2R2C, CDH3, SMOC2, MYL5, CAPZA2, STRA8, ZNF77, ASF1B, FBN2, ACE2, NTSR1, LPCAT3, ARPP19,
MGRN1, GPR174, POU5F1B, DDX19B, CTSC, ESCO2, BCO1, OPN1SW, SRGAP1, ATP5F1A, ELAVL4, CKLF, ERCC6, HJURP, RARS1, ERP44, FHDC1, CTXN3, TBCK, NMNAT1, SMC2, AANAT, ZNF28, LPAR6, TRIM37,
HSD11B2, NDC1, HOXA5, HSPG2, AMELX, CPA3, CELSR1, EIF6, NCOA6, NCAPG2, SLC26A4, PDK4, E2F6, USP8, PTOV1, ARPP21, APBB1, MT2A, SYN3, CPZ, SLC2A5, INPP5B, AMELY, NFATC4, CHI3L1,
RTRAF, RAB18, RAD54L, MICAL2, SLC9A1, HS3ST2, GDF2, SIAH1, G3BP2, PPARA, SPARCL1, CBY2, DCDC2, GDF9, CSF3, FIZ1, GSTCD, CIRBP, DLK1, LSM14A, CCL17, ICMT, E4F1, ZNF71, MYBL2,
SNHG29, CRNKL1, ATXN1, CASP14, PADI1, EN1, KRTAP1-1, TOB1, ORAI1, CALCB, LMO7, EPOR, NIPBL, CPB1, NCBP1, ITGAD, MADD, PPME1, IGF2BP1, ANGEL1, PTPRA, PIP4K2A, EPS8L1, SAA1, EMP1,
SOX6, CDC37L1, MIRLET7C, ITSN2, UBE2Q2, PDZK1, IGLV3-19, CCR4, FEV, MYT1, SALL3, GPR108, MTMR11, STRIP2, REM1, KCNAB1, SSX2, TFEB, HSPB8, HLA-DPA1, ALCAM, SEMA3E, TRPM8, GNS, SMN1,
HBG1, NCR1, DNAAF10, TDRD7, DUX4L6, SLC4A1AP, MAP4K1, COL4A3, FUBP3, CLIC4, MTAP, INSM2, SLC32A1, IQSEC1, RPL7A, TYMS, DDX11L8, GPBP1, ALPK1, ZP3, HSP90B1, PARP4, PRKAR1B, TNFRSF14, DOCK7,
PPP4R4, UGT1A7, DIO1, PNOC, IFITM2, SCN4A, SLC41A2, SNX8, UGT1A10, ABI3, ZIC4, RTN2, UGT1A4, ZRANB1, SH3BP2, UGT1A8, UGT1A5, EGR4, ABI1, NCOA1, HAS1, CLDN8, FNBP1L, KDM6B, SLC6A1,
PMP2, NSMCE3, PCDHA10, APBB3, SLC4A5, MIR10B, LLGL1, ROBO4, TSR2, MT-ATP8, SNED1, UGT1A3, KLHL1, RUVBL2, DLD, P2RX1, LIN7A, YARS1, ATXN10, CLTA, CIDEA, ETNK1, UGT1A9, CD27, BCCIP,
HLA-DMA, RNH1, BTG4, H2AJ, ACRBP, H2AC14, H2AC7, AMBN, METAP1, H2AC17, H2AC12, GTF2I, AKT3, DDX11, TSPYL2, PUS3, TRADD, OTX2, H2AC11, ARHGAP4, MOSPD2, TENM2, PTK7, BIRC2, ADAM15,
PNP, SNTN, FLCN, AHCYL2, MACROH2A2, SAE1, RBBP6, TMEM47, KEL, EXOC6, H2AC8, H2AC4, CYP24A1, ERCC1, H2AZ2, SNX10, TERF2, JAM3, TRPS1, MAGEH1, CBX5, H1-0, ARHGAP21, CLIP2, SETX,
ANXA8L1, CADM3, HOXD11, H2AB1, MAML2, SKI, MREG, IGKV1-17, ETFA, ASIC3, CDH20, MTO1, CDC50CP, SMC5, TRPM5, DTX2, HNRNPU, H2AB2, PRSS58, CHIC2, EPO, LIMD1, ALOX5, FOXH1, ATL3,
NT5C1B, LONP1, STRIP1, CARMIL2, SLC11A2, TWF1, POSTN, ATP12A, PLEKHA7, RALB, MACROH2A1, ATP4A, PDLIM7, TP53BP1, ARL6IP4, MCM2, FLT3, CEP126, LGR4, TRIM15, ERCC4, TEF, PRPF31, BRSK2, PTPN18,
PITX3, NUB1, GCOM1, GJB3, RFX1, MYL4, RAB5A, F12, PTPRS, DOK3, PRPF19, SEMA3F, GATA5, LAYN, BAG6, PRCD, CKS2, TULP3, MAK, PURA, VPS35, HMGN2, ZNF335, COMP, CD200,
DYNAP, RIPK1, GLIPR1, MRPS7, CREB3L1, DOCK10, NUTM2A, RNGTT, REC8, MAP4K4, ROBO2, CRB1, GMPPB, PSMD13, HTR1F, USF1, NFIC, PSMA5, POPDC3, CACYBP, NCAPD2, CIB2, CYP11B2, SVEP1, SYT9,
MAP2K6, MICAL3, NIPAL4, ULK4, HMCN1, PIWIL1
